Organism: Mus musculus
Source: miEAA, GO Annotations indirect mature

microRNAs (8):
mmu-let-7b-5p, mmu-miR-15a-5p, mmu-miR-17-5p, mmu-miR-184-3p, mmu-miR-19b-3p, mmu-miR-26a-5p, mmu-miR-377-3p, mmu-miR-541-5p

microRNA set: amino acid:proton symporter activity (GO:0005280)
